Gene set: endocytosis
Species: Homo sapiens
Database: Harmonizome dataset GeneRIF Biological Term Annotations
Description: A vesicle-mediated transport process in which cells take up external materials or membrane constituents by the invagination of a small region of the plasma membrane to form a new membrane-bounded vesicle. (Gene Ontology, GO_0006897)
Set type: biological term
Association: gene-biological term associations from literature-supported statements describing functions of genes
Measurement: association by literature curation

Genes (484):
ABCC4, ABL1, ACTN1, ACTR2, ACTR3, ADAM10, ADAMTS13, ADCYAP1R1, ADD2, ADIPOR1, ADRA1A, ADRA1B, ADRB1, ADRB2, AGFG1, AGRP, AKT1, AKT2, ANKRD13A, ANKRD13B, ANKRD13D, ANKS1A, ANXA2, ANXA6, AP1B1,
AP1M2, AP2A2, AP2B1, AP2M1, AP3M1, APLP1, APLP2, APP, APPL1, APPL2, AQP2, ARF1, ARF5, ARF6, ARFGAP1, ARHGAP8, ARR3, ARRB1, ARRB2, ARRDC3, ATP12A, ATP1A1, ATP5F1B, ATP5IF1, ATP7A,
AVPR2, AXL, BACE1, BDKRB1, BDKRB2, BIN1, BST2, C5, C9, CABIN1, CALY, CASP3, CASR, CAV1, CBL, CCDC83, CCDC88A, CCN2, CCR5, CD109, CD14, CD151, CD209, CD2AP, CD34,
CD36, CD3E, CD4, CD44, CD82, CD86, CD8A, CDC42, CDH1, CDH2, CDK5R1, CEACAM1, CFTR, CHRFAM7A, CHRM2, CHRM3, CLCN4, CLCN5, CLEC4C, CLTA, CLTC, CNR2, CRHR1, CRHR2, CSF2RB,
CTLA4, CTNND1, CTSB, CTSG, CTTN, CUBN, CX3CL1, CXCL12, CXCR1, CXCR2, CXCR4, CYBB, CYTH2, DAB2, DBNL, DLG1, DNER, DNM1, DNM2, DOCK4, DRD2, DRD3, DSG3, DTNBP1, DYRK1A,
DYRK3, EDIL3, EGF, EGFR, EHBP1, ELANE, ENAH, EPB41L1, EPHA2, EPN1, EPOR, EPS15, ERBB2, ERRFI1, EXOC5, F2, F2R, F2RL1, F3, F5, F7, FBXL20, FCAR, FCGR2A, FCGR2B,
FCHO2, FGF1, FGFR1, FGFR2, FGFR3, FGFR4, FKBP15, FLOT1, FLOT2, FN1, FNBP1, FNBP1L, FOLR1, FPR2, FYN, GABBR1, GAK, GAS6, GGA1, GGA2, GHR, GJA1, GLP2R, GLRA1, GP6,
GPI, GPM6A, GPRASP1, GRB2, GRIK2, GRIP1, GRK2, GRM1, GRM5, GRN, GZMB, HAMP, HFE, HIP1, HLA-B, HMGA1, HOPX, HPX, HRAS, HRH2, HTATIP2, HTR3A, HTR4, HTT, IFNAR1,
IFNG, IFNGR1, IGF1R, IGF2, IGFBP3, IL10, IL1B, IL1R1, IL2RA, IL5, IL5RA, IL7, IL7R, ING1, INPPL1, INSR, IQSEC1, ITCH, ITGA2, ITGB1, ITGB3, ITSN1, ITSN2, KCNA2, KCNH2,
KCNJ1, KCNK3, KCNK9, KCNMA1, KCNN4, KCNQ1, KDR, KIAA0319, KIF21A, KIF3B, KLRK1, KPNA2, KPNB1, KRAS, KSR1, LAMTOR2, LCN2, LDLR, LDLRAP1, LEPR, LGALS1, LGALS3, LGALS8, LMBR1L, LMBRD1,
LNX1, LNX2, LPAR1, LRP1, LRP2, LRP6, LRP8, LRRK2, LTF, MAGI2, MAPK1, MAPK14, MAPK3, MARCHF1, MARCHF8, MC3R, MC4R, MCF2L, MCOLN3, MDM2, MICA, MICB, MIF, MMP14, MMP3,
MMP9, MPL, MRC1, MUC1, MUC17, MYH10, MYH9, MYO1E, MYO6, MYOF, NCAM1, NCK2, NECAP2, NECTIN1, NEDD4, NEDD4L, NFKB1, NHERF1, NOD1, NOD2, NODAL, NOSTRIN, NOTCH1, NPC1L1, NPHS1,
NPY1R, NPY2R, NRG1, NSF, NSG1, NUMB, OCRL, OLR1, OPRL1, OPRM1, OPTN, P2RY2, PACSIN1, PACSIN2, PAK1, PAK2, PARD3, PCSK7, PCSK9, PDCD6IP, PDX1, PICALM, PICK1, PIK3C3, PIK3CA,
PIK3R1, PIP5K1B, PIP5K1C, PLAT, PLAU, PLAUR, PLD1, PLD2, PLSCR1, POMC, PPP2R1A, PPT1, PRKAR1A, PRKCA, PRKCI, PRKCZ, PRKD2, PRL, PRLR, PRNP, PROC, PROCR, PROKR2, PROM2, PSEN1,
PSTPIP1, PTGER4, PTH1R, PTHLH, PTK2, PTPN1, PTTG1IP, RAB11B, RAB11FIP1, RAB4A, RAB5A, RAB5B, RABIF, RAC1, RACK1, RALBP1, RANBP9, RAPH1, RCAN1, RNASE3, ROCK1, RPS6KA3, RPSA, SCAMP5, SCARB1,
SCARB2, SCNN1D, SCRIB, SELPLG, SEPTIN7, SERPINB2, SERPINE1, SGIP1, SGK1, SGMS1, SGTA, SH3GL1, SH3GL2, SH3KBP1, SH3RF1, SLC12A3, SLC1A2, SLC22A8, SLC2A4, SLC2A8, SLC31A1, SLC34A1, SLC39A1, SLC46A1, SLC6A3,
SLC6A5, SLC9A1, SLC9A3, SLC9A6, SLC9A7, SMAD2, SMAP1, SMARCB1, SNAP91, SNCA, SNPH, SNX17, SNX18, SNX27, SNX33, SNX4, SNX9, SOD1, SOD3, SORT1, SPART, SPRY2, SRC, STAB1, STAB2,
STAT3, STON2, STUB1, STX8, SYK, SYT1, TBXA2R, TF, TFAP2A, TFR2, TFRC, TGFB1, TGFBR1, TGFBR2, TGFBR3, TGM2, THBS1, TIAM1, TLR1, TLR2, TLR3, TLR4, TLR6, TM4SF1, TNFRSF10A,
TNFRSF10B, TNFRSF1A, TNFSF10, TOM1L1, TP53, TRPV1, TRPV5, TSC2, TSPAN1, TXNL1, UBASH3A, UBASH3B, UBE2N, UBQLN2, UFC1, UFM1, UNC119, USH1G, USP2, VAMP2, VAMP7, VEGFA, VWF, WAS, WASHC2C,
WASHC4, WASHC5, WASL, WDFY2, WLS, WNK1, WNK4, ZFYVE16, ZFYVE9
